Gene list: MP_ABNORMAL_URINE_POTASSIUM_LEVEL
Species: Mus musculus
Database: MSigDB 2026.2.Mm, Mammalian Phenotype Ontology
Description: any change in the amount of potassium in the urine
Exact source: MP:0004820

Members (35):
Ace Adamts1 Adcy6 Agt Agtr1a Akr1b1 Atp12a Clcnkb Cldn7 Cln3 Col4a4 Cyp4a10 Grn Guca2b Hsd11b2 Klhl3 Mmut Scnn1g Sctr Sgk1 Slc12a1 Slc12a3 Slc2a9 Slc4a11 Slc5a2
Stk39 Stub1 Tfcp2l1 Tgfb1 Umod Upk2 Vav3 Vdr Whamm Wnk4
